SAM complex
Dictyostelium discoideum, Gene Ontology annotations

A large complex of the mitochondrial outer membrane that mediates sorting of some imported proteins to the outer membrane and their assembly in the membrane; functions after import of incoming proteins by the mitochondrial outer membrane translocase complex.

Identifier: GO:0001401
Synonyms: mitochondrial sorting and assembly machinery complex; TOB complex
Parent terms: is a mitochondrial outer membrane translocase complex
Aspect: cellular component
Evidence codes: TAS traceable author statement

Genes annotated directly (5):
- DDB_G0269550 (hypothetical protein): part of, TAS PMID:26852331
- DDB_G0270412 (hypothetical protein): part of, TAS PMID:31714697
- DDB_G0276899 (glutathione S-transferase domain-containing protein): part of, TAS PMID:26852331
- DDB_G0278805 (hypothetical protein): part of, TAS PMID:31714697
- tom40 (mitochondrial porin): part of, TAS PMID:31714697
